Integrin beta-8 (ITGB8)
Therapeutic Target Database, clinical trial target

Gene: ITGB8
Synonyms: Integrin subunit beta 8
Class: Integrin
Function: It recognizes the sequence R-G-D in its ligands. Integrin alpha-V:beta-6 (ITGAV:ITGB6) mediates R-G-D-dependent release of transforming growth factor beta-1 (TGF-beta-1) from regulatory Latency-associated peptide (LAP), thereby playing a key role in TGF-beta-1 activation on the surface of activated regulatory T-cells (Tregs). Required during vasculogenesis. Integrin alpha-V:beta-8 (ITGAV:ITGB8) is a receptor for fibronectin.

Drugs by highest clinical status
Phase 1: MEDI8367
Patented: US10035778, Example 16 (inhibitor); US10035778, Example 1 (inhibitor); US10035778, Example 12 (inhibitor)
